Gene list: cell position defective
Species: Caenorhabditis elegans
Database: WormEnrichr library Phenotype AutoRIF Predicted zscore
Set type: genes predicted for the term from their co-expression with genes already linked to it

Genes (200):
adpr-1, ani-1, apc-1, apc-17, arid-1, aspm-1, athp-1, atl-1, attf-3, B0511.12, bltp-2, btf-1, C06A1.4, C09D4.4, C14B1.7, C16A11.3, C27F2.7, C30G12.6, C32D5.10, cdk-2, ced-3, cin-4, citk-2, cmtr-1, cogc-1,
csr-1, cul-3, cye-1, cyh-1, D1044.6, dgk-4, dhc-1, dna-2, dock-11, dog-1, duo-1, duo-3, ecps-1, ect-2, eel-1, efa-6, egg-4, egg-5, ego-1, elli-1, F01G4.4, F25G6.9, F26F2.7, F26G1.1, F33E11.3,
F54B3.1, F54E12.2, fcd-2, gla-3, gld-4, glp-1, gsox-1, H05L14.2, hcp-1, hcp-2, hcp-4, herd-1, heri-1, him-1, him-6, hira-1, hpo-40, hrde-1, hrpk-2, htp-3, hum-2, icp-1, immt-2, inpp-4B, ints-1,
ints-2, isw-1, K05C4.4, K06B9.4, K11H3.4, K11H3.8, K12D12.5, klp-18, klp-19, let-711, lex-1, lrg-1, luc-7L3, M04F3.5, M116.5, magu-1, maph-1.2, mask-1, mel-28, memi-1, met-2, mip-1, mip-2, mlst-8, morc-1,
mre-11, msh-6, mut-7, nefr-1, nemp-1, nmy-2, nos-1, npp-10, npp-12, npp-14, npp-15, npp-21, npp-3, npp-6, nte-1, ntl-2.2, par-3, par-4, parp-1, picd-1, pid-5, plk-2, pold-1, pole-1, polq-1,
ppm-1.D, prg-1, puf-10, R06F6.8, R10H10.7, R119.1, rad-54.L, rcor-1, rev-3, rga-3, rga-4, rmh-1, rod-1, rpn-1, rpn-2, rrf-3, rtel-1, sas-1, scc-1, scc-2, scc-3, sdha-2, sep-1, set-9, sin-3,
sinh-1, slmp-1, smc-4, smc-6, smg-8, smgl-2, snpc-4, snrp-200, spd-5, T07C4.3, T19B4.5, T23H2.3, T24B8.7, T26A5.2, taf-6.2, tat-3, tbcd-1, tim-1, tpp-2, trr-1, uba-2, ubr-1, ubr-5, unc-71, usp-48,
wago-1, wee-1.3, wrn-1, xpd-1, xpf-1, Y32B12B.4, Y35H6.3, Y37H2A.7, Y41D4B.4, Y53F4B.9, Y54G11A.1, Y56A3A.16, Y57A10A.1, Y57A10A.31, Y59A8B.21, Y65A5A.2, Y66D12A.19, Y82E9BR.2, ythc-2, zim-3, ZK688.5, znfx-1, ztf-20, zwl-1, zyg-9
